Organism: Homo sapiens
Source: Human Phenotype Ontology gene annotations

Genes with this phenotype in their diseases (12):
- AP4B1 (adaptor related protein complex 4 subunit beta 1): Severe intellectual disability and progressive spastic paraplegia (ORPHA:280763, occasional); hereditary spastic paraplegia 47 (OMIM:614066, 2/3)
- AP4E1 (adaptor related protein complex 4 subunit epsilon 1): Severe intellectual disability and progressive spastic paraplegia (ORPHA:280763, occasional); hereditary spastic paraplegia 51 (OMIM:613744, 5/8)
- AP4M1 (adaptor related protein complex 4 subunit mu 1): Severe intellectual disability and progressive spastic paraplegia (ORPHA:280763, occasional)
- AP4S1 (adaptor related protein complex 4 subunit sigma 1): Severe intellectual disability and progressive spastic paraplegia (ORPHA:280763, occasional); hereditary spastic paraplegia 52 (OMIM:614067, 3/3)
- DPYD (dihydropyrimidine dehydrogenase): 1p21.3 microdeletion syndrome (ORPHA:293948, very frequent)
- FERRY3 (FERRY endosomal RAB5 effector complex subunit 3): intellectual developmental disorder, autosomal recessive 66 (OMIM:618221, 2/8)
- NONO (non-POU domain containing octamer binding): Macrocephaly-intellectual disability-left ventricular non compaction syndrome (ORPHA:466791, frequent)
- POLA1 (DNA polymerase alpha 1, catalytic subunit): X-linked intellectual disability, van Esch type (OMIM:301030, 1/9)
- RLIM (ring finger protein, LIM domain interacting): intellectual disability, X-linked 61 (OMIM:300978)
- RPS6KC1 (ribosomal protein S6 kinase C1): neurodevelopmental disorder with spasticity, thin corpus callosum, and decreased brain white matter (OMIM:621460, 1/10)
- SETD2 (SET domain containing 2, histone lysine methyltransferase): Luscan-Lumish syndrome (OMIM:616831)
- TAF4 (TATA-box binding protein associated factor 4): intellectual developmental disorder, autosomal dominant 73 (OMIM:620450, 3/3)

Phenotype: Excessive shyness
Atypically high degree of awkwardness or apprehension experienced when approaching or being approached by others.
Identifier: HP:0100962
Synonyms: Shyness
Parent terms: is a Atypical behavior
